Phenotype: Tubulonodular pericallosal lipoma
Species: Homo sapiens
Database: Human Phenotype Ontology gene annotations
Description: A type of pericallosal lipoma with a rounded or lobular appearance and a diameter that is usually above 2 cm. They are anteriorly situated and are associated with extensive callosal and often fronto-facial anomalies. A tubulonodular pericallosal lipoma can extend into the choroid plexus or lateral ventricles.
Identifier: HP:0034014
Parent terms: is a Pericallosal lipoma

Genes with this phenotype in their diseases (1):
- ZSWIM6 (zinc finger SWIM-type containing 6): acromelic frontonasal dysostosis (OMIM:603671, 4/4)
